Gene set: PMC10363146-41598 2023 38681 MOESM1 ESM.pdf-460-NFKB2 NFKB2
Species: Homo sapiens
Database: Enrichr library Rummagene transcription factors
Study: PMC10363146
Set type: gene sets mined from supplementary tables of open-access papers
Resource: https://rummagene.com/

Genes (28):
CD4, DNAI2, DRGX, EIF4A3, F9, LRFN1, MGAT2, MTNR1B, NOS3, OR6C2, PDYN, PLEKHG1, RNASEH1, RRM2, RTL6, STAT4, TANGO6, TBC1D2B, TFRC, TINF2, TMEM217, TMEM217B, TNFRSF10A, TNFRSF10B, TNFRSF10C,
TNFRSF10D, TRIB1, UBL4B
